uterine corpus endometrial carcinoma (part 1 of 4)
Homo sapiens, Rat Genome Database disease ontology annotations

A uterine corpus cancer that is derives from the inner lining of the uterus.

Identifier: DOID:0050939
Parent terms: is a endometrial carcinoma; is a uterine corpus cancer
Evidence codes: IAGP association of genotype and phenotype

Genes annotated directly (465):
- AARS2: IAGP from ClinVar; IAGP from ClinVar PMID:25741868
- AASS (aminoadipate-semialdehyde synthase): IAGP from ClinVar; IAGP from ClinVar PMID:28492532
- ABCA4: IAGP from ClinVar; IAGP from ClinVar PMID:10090887; IAGP from ClinVar PMID:25741868
- ABCC4 (ATP binding cassette subfamily C member 4 (PEL blood group)): IAGP from ClinVar; IAGP from ClinVar PMID:25741868
- ABCC6: IAGP from ClinVar; IAGP from ClinVar PMID:25741868
- ABCD4: IAGP from ClinVar PMID:25741868
- ACO2: IAGP from ClinVar PMID:25741868
- ACOT9: IAGP from ClinVar; IAGP from ClinVar PMID:25741868
- ACSF3: IAGP from ClinVar; IAGP from ClinVar PMID:28492532
- ACTB: IAGP from ClinVar; IAGP from ClinVar PMID:28492532
- ACTG1: IAGP from ClinVar; IAGP from ClinVar PMID:24033266
- ACTN4: IAGP from ClinVar; IAGP from ClinVar PMID:25741868
- ADAMTS10: IAGP from ClinVar PMID:25741868
- ADAMTS13: IAGP from ClinVar; IAGP from ClinVar PMID:25741868
- ADAMTS9: IAGP from ClinVar PMID:28492532
- ADGRA3: IAGP from ClinVar; IAGP from ClinVar PMID:28492532
- ADGRV1: IAGP from ClinVar; IAGP from ClinVar PMID:28492532
- ADIPOR1: IAGP from ClinVar PMID:28492532
- ADK: IAGP from ClinVar; IAGP from ClinVar PMID:28492532
- AEBP1: IAGP from ClinVar PMID:25741868
- AGAP3: IAGP from ClinVar PMID:25741868
- AGRN: IAGP from ClinVar; IAGP from ClinVar PMID:25741868; IAGP from ClinVar PMID:28492532
- AHDC1: IAGP from ClinVar; IAGP from ClinVar PMID:25741868
- AKAP9: IAGP from ClinVar; IAGP from ClinVar PMID:23861362
- AKT1: IAGP from ClinVar PMID:25741868
- ALG8: IAGP from ClinVar; IAGP from ClinVar PMID:25741868
- ALPK3: IAGP from ClinVar; IAGP from ClinVar PMID:24033266
- ALS2: IAGP from ClinVar; IAGP from ClinVar PMID:25741868
- ANKK1: IAGP from ClinVar PMID:25741868
- ANKRD1: IAGP from ClinVar PMID:25741868
- ANKRD11: IAGP from ClinVar PMID:25741868
- ANKRD26: IAGP from ClinVar; IAGP from ClinVar PMID:25741868
- ANKZF1 (ankyrin repeat and zinc finger peptidyl tRNA hydrolase 1): IAGP from ClinVar; IAGP from ClinVar PMID:28492532
- ANXA11: IAGP from ClinVar; IAGP from ClinVar PMID:25741868
- APRT: IAGP from ClinVar PMID:25741868
- ARHGEF15: IAGP from ClinVar PMID:17576681
- ARID1B (AT-rich interaction domain 1B): IAGP from ClinVar; IAGP from ClinVar PMID:18414213; IAGP from ClinVar PMID:28492532
- ARL6IP1: IAGP from ClinVar PMID:28492532
- ARSL: IAGP from ClinVar PMID:25741868
- ASXL1: IAGP from ClinVar; IAGP from ClinVar PMID:25741868
- ATP13A2: IAGP from ClinVar; IAGP from ClinVar PMID:18414213
- ATP1A2: IAGP from ClinVar PMID:25741868
- ATP2A1: IAGP from ClinVar; IAGP from ClinVar PMID:25741868
- ATP2B4: IAGP from ClinVar; IAGP from ClinVar PMID:25741868
- ATP6V0A4: IAGP from ClinVar; IAGP from ClinVar PMID:25741868
- ATP6V1E1: IAGP from ClinVar; IAGP from ClinVar PMID:25741868
- ATP7B: IAGP from ClinVar; IAGP from ClinVar PMID:25741868
- ATRN: IAGP from ClinVar; IAGP from ClinVar PMID:25741868
- BACE2: IAGP from ClinVar PMID:25741868
- BAP1: IAGP from ClinVar PMID:25741868
- BBS5 (Bardet-Biedl syndrome 5): IAGP from ClinVar; IAGP from ClinVar PMID:25741868
- BBS9: IAGP from ClinVar; IAGP from ClinVar PMID:25741868
- BICC1: IAGP from ClinVar PMID:25741868
- BLM: IAGP from ClinVar; IAGP from ClinVar PMID:28492532
- BRD2: IAGP from ClinVar; IAGP from ClinVar PMID:28492532
- C1QC: IAGP from ClinVar PMID:25741868
- C1S: IAGP from ClinVar; IAGP from ClinVar PMID:25741868
- C2CD3: IAGP from ClinVar; IAGP from ClinVar PMID:25741868
- C3: IAGP from ClinVar; IAGP from ClinVar PMID:25741868
- C4BPB: IAGP from ClinVar PMID:25741868
- CA8: IAGP from ClinVar; IAGP from ClinVar PMID:25741868
- CACNA1C: IAGP from ClinVar; IAGP from ClinVar PMID:28492532
- CACNA1S: IAGP from ClinVar; IAGP from ClinVar PMID:25741868
- CADPS: IAGP from ClinVar; IAGP from ClinVar PMID:28492532
- CARS2 (cysteinyl-tRNA synthetase 2, mitochondrial): IAGP from ClinVar; IAGP from ClinVar PMID:25741868
- CASK: IAGP from ClinVar; IAGP from ClinVar PMID:25741868
- CBLIF: IAGP from ClinVar PMID:25741868
- CCDC88C: IAGP from ClinVar; IAGP from ClinVar PMID:18414213
- CD33: IAGP from ClinVar PMID:25741868
- CDAN1: IAGP from ClinVar; IAGP from ClinVar PMID:16141353; IAGP from ClinVar PMID:25741868
- CDC14A: IAGP from ClinVar PMID:28492532
- CDH2: IAGP from ClinVar; IAGP from ClinVar PMID:25741868
- CDH23: IAGP from ClinVar; IAGP from ClinVar PMID:25741868
- CDK5RAP2: IAGP from ClinVar; IAGP from ClinVar PMID:18414213
- CEP120: IAGP from ClinVar; IAGP from ClinVar PMID:28492532
- CEP164: IAGP from ClinVar; IAGP from ClinVar PMID:25741868
- CEP290: IAGP from ClinVar; IAGP from ClinVar PMID:25741868
- CEP63: IAGP from ClinVar; IAGP from ClinVar PMID:18414213
- CFAP410: IAGP from ClinVar; IAGP from ClinVar PMID:25741868
- CFL2: IAGP from ClinVar PMID:28492532
- CFTR: IAGP from ClinVar PMID:25741868
- CHCHD10: IAGP from ClinVar PMID:25741868
- CHD7: IAGP from ClinVar; IAGP from ClinVar PMID:18414213
- CIT: IAGP from ClinVar; IAGP from ClinVar PMID:25741868
- CLCN2: IAGP from ClinVar; IAGP from ClinVar PMID:16199547; IAGP from ClinVar PMID:25741868
- CLCNKB: IAGP from ClinVar; IAGP from ClinVar PMID:25741868
- CLMN: IAGP from ClinVar; IAGP from ClinVar PMID:25741868
- CLN3: IAGP from ClinVar; IAGP from ClinVar PMID:25741868
- CNOT1: IAGP from ClinVar; IAGP from ClinVar PMID:25741868
- CNTNAP2 (contactin associated protein 2): IAGP from ClinVar; IAGP from ClinVar PMID:18414213; IAGP from ClinVar PMID:28492532
- COA8: IAGP from ClinVar; IAGP from ClinVar PMID:25741868
- COASY: IAGP from ClinVar PMID:25741868
- COG2: IAGP from ClinVar; IAGP from ClinVar PMID:25741868
- COG6: IAGP from ClinVar; IAGP from ClinVar PMID:25741868; IAGP from ClinVar PMID:28492532
- COL12A1: IAGP from ClinVar; IAGP from ClinVar PMID:25741868
- COL13A1: IAGP from ClinVar; IAGP from ClinVar PMID:25741868
- COL1A1: IAGP from ClinVar PMID:16199547; IAGP from ClinVar PMID:25741868
- COL1A2: IAGP from ClinVar; IAGP from ClinVar PMID:28492532
- COL3A1 (collagen type III alpha 1 chain): IAGP from ClinVar; IAGP from ClinVar PMID:10706896
- COL4A1: IAGP from ClinVar; IAGP from ClinVar PMID:22522439; IAGP from ClinVar PMID:25741868; 1 more
- COL4A2: IAGP from ClinVar; IAGP from ClinVar PMID:22209247
- COL4A4: IAGP from ClinVar; IAGP from ClinVar PMID:17576681
- COL5A1: IAGP from ClinVar PMID:25741868
- COL6A1: IAGP from ClinVar; IAGP from ClinVar PMID:25741868
- COL6A2: IAGP from ClinVar; IAGP from ClinVar PMID:12840783
- COL6A3: IAGP from ClinVar; IAGP from ClinVar PMID:25741868
- COL7A1: IAGP from ClinVar PMID:19814614
- COL9A2 (collagen type IX alpha 2 chain): IAGP from ClinVar PMID:17576681
- COL9A3: IAGP from ClinVar PMID:25741868
- COQ8B: IAGP from ClinVar; IAGP from ClinVar PMID:25741868
- COX10: IAGP from ClinVar; IAGP from ClinVar PMID:28492532
- CP: IAGP from ClinVar; IAGP from ClinVar PMID:25741868
- CPLANE1: IAGP from ClinVar; IAGP from ClinVar PMID:25741868
- CRB2: IAGP from ClinVar PMID:25741868
- CRISPLD2: IAGP from ClinVar; IAGP from ClinVar PMID:25741868
- CSDE1: IAGP from ClinVar; IAGP from ClinVar PMID:28492532
- CSNK2A2: IAGP from ClinVar; IAGP from ClinVar PMID:25741868
- CTC1: IAGP from ClinVar; IAGP from ClinVar PMID:25741868
- CTNNA1: IAGP from ClinVar; IAGP from ClinVar PMID:28492532
- CTNNA3: IAGP from ClinVar PMID:25741868
- CTPS1: IAGP from ClinVar PMID:25741868
- CTR9: IAGP from ClinVar; IAGP from ClinVar PMID:28492532
- CUBN: IAGP from ClinVar; IAGP from ClinVar PMID:25741868
- CYCS: IAGP from ClinVar PMID:25741868
- DARS2: IAGP from ClinVar; IAGP from ClinVar PMID:28492532
- DBT: IAGP from ClinVar; IAGP from ClinVar PMID:25741868
- DCHS1: IAGP from ClinVar PMID:25741868
- DCTN1: IAGP from ClinVar; IAGP from ClinVar PMID:19506225
- DDX11: IAGP from ClinVar; IAGP from ClinVar PMID:28492532
- DEPDC5: IAGP from ClinVar; IAGP from ClinVar PMID:25741868
- DHTKD1: IAGP from ClinVar; IAGP from ClinVar PMID:17576681
- DIAPH1: IAGP from ClinVar PMID:24033266; IAGP from ClinVar PMID:28492532
- DICER1: IAGP from ClinVar; IAGP from ClinVar PMID:17920623
- DLD: IAGP from ClinVar; IAGP from ClinVar PMID:25741868
- DMD (dystrophin): IAGP from ClinVar; IAGP from ClinVar PMID:25741868
- DNAH11: IAGP from ClinVar; IAGP from ClinVar PMID:25741868
- DNAH5: IAGP from ClinVar; IAGP from ClinVar PMID:24033266; IAGP from ClinVar PMID:25741868
- DNAH8: IAGP from ClinVar; IAGP from ClinVar PMID:25741868
- DNAH9: IAGP from ClinVar; IAGP from ClinVar PMID:25741868
- DNM2: IAGP from ClinVar; IAGP from ClinVar PMID:25741868
- DNMT3B: IAGP from ClinVar; IAGP from ClinVar PMID:25741868
- DOCK6: IAGP from ClinVar; IAGP from ClinVar PMID:25741868
- DOCK8: IAGP from ClinVar; IAGP from ClinVar PMID:24033266
- DSE: IAGP from ClinVar PMID:25741868
- DSG2: IAGP from ClinVar PMID:24033266
- EGF: IAGP from ClinVar; IAGP from ClinVar PMID:25741868
- EHHADH: IAGP from ClinVar PMID:25741868
- EIF2B2: IAGP from ClinVar; IAGP from ClinVar PMID:25741868
- EIF2B3: IAGP from ClinVar; IAGP from ClinVar PMID:25741868
- EIF4G1: IAGP from ClinVar; IAGP from ClinVar PMID:25741868
- EOGT: IAGP from ClinVar; IAGP from ClinVar PMID:25741868
- EPS8: IAGP from ClinVar; IAGP from ClinVar PMID:24033266
- ERCC6: IAGP from ClinVar PMID:25741868
- EVC: IAGP from ClinVar; IAGP from ClinVar PMID:28492532
- EVC2: IAGP from ClinVar; IAGP from ClinVar PMID:25741868
- EXT1: IAGP from ClinVar; IAGP from ClinVar PMID:25741868
- FAN1: IAGP from ClinVar; IAGP from ClinVar PMID:28492532
- FANCA: IAGP from ClinVar; IAGP from ClinVar PMID:15643609
- FASN: IAGP from ClinVar; IAGP from ClinVar PMID:25741868
- FBLN5: IAGP from ClinVar; IAGP from ClinVar PMID:25741868
- FBXL4: IAGP from ClinVar PMID:25741868
- FCHO1: IAGP from ClinVar; IAGP from ClinVar PMID:17576681
- FDXR: IAGP from ClinVar; IAGP from ClinVar PMID:25741868
- FERMT3: IAGP from ClinVar PMID:25741868
- FIG4: IAGP from ClinVar; IAGP from ClinVar PMID:17576681; IAGP from ClinVar PMID:25741868
- FKBP10: IAGP from ClinVar PMID:25741868
- FKTN: IAGP from ClinVar PMID:28492532
- FLAD1: IAGP from ClinVar PMID:25741868
- FLNB: IAGP from ClinVar; IAGP from ClinVar PMID:28492532
- FN1: IAGP from ClinVar; IAGP from ClinVar PMID:28492532
- FRAS1: IAGP from ClinVar; IAGP from ClinVar PMID:25741868
- FREM1: IAGP from ClinVar PMID:25736269; IAGP from ClinVar PMID:25741868
- FREM2 (FRAS1 related extracellular matrix 2): IAGP from ClinVar; IAGP from ClinVar PMID:25741868
- FUS: IAGP from ClinVar; IAGP from ClinVar PMID:25741868
- FYB1: IAGP from ClinVar; IAGP from ClinVar PMID:25741868
- GAA (alpha glucosidase): IAGP from ClinVar; IAGP from ClinVar PMID:11071489
- GANAB: IAGP from ClinVar; IAGP from ClinVar PMID:25741868
- GBA2 (glucosylceramidase beta 2): IAGP from ClinVar; IAGP from ClinVar PMID:25741868
- GCGR: IAGP from ClinVar PMID:28492532
- GFM2: IAGP from ClinVar; IAGP from ClinVar PMID:28492532
- GLI3: IAGP from ClinVar; IAGP from ClinVar PMID:25741868
- GLUD1: IAGP from ClinVar PMID:25741868
- GNAS: IAGP from ClinVar PMID:11600516; IAGP from ClinVar PMID:17576681
- GNE: IAGP from ClinVar PMID:25741868
- GPD1L: IAGP from ClinVar; IAGP from ClinVar PMID:25741868
- GPT2: IAGP from ClinVar; IAGP from ClinVar PMID:25741868
- GSN: IAGP from ClinVar; IAGP from ClinVar PMID:25741868
- GSR: IAGP from ClinVar PMID:25741868
- GUCY2C: IAGP from ClinVar; IAGP from ClinVar PMID:25741868
- H6PD (hexose-6-phosphate dehydrogenase/glucose 1-dehydrogenase): IAGP from ClinVar PMID:28492532
- HACD1: IAGP from ClinVar; IAGP from ClinVar PMID:28492532
- HACE1: IAGP from ClinVar; IAGP from ClinVar PMID:25741868
- HIP1: IAGP from ClinVar; IAGP from ClinVar PMID:25741868
- HK1: IAGP from ClinVar; IAGP from ClinVar PMID:25741868
- HOMER2: IAGP from ClinVar PMID:25741868
- HPS1: IAGP from ClinVar; IAGP from ClinVar PMID:25741868
- HR: IAGP from ClinVar PMID:25741868
- HSD17B4: IAGP from ClinVar; IAGP from ClinVar PMID:25741868
- HSPG2: IAGP from ClinVar; IAGP from ClinVar PMID:26467025
- IFIH1: IAGP from ClinVar PMID:25741868
- IFT122: IAGP from ClinVar; IAGP from ClinVar PMID:28492532
- IFT172: IAGP from ClinVar; IAGP from ClinVar PMID:25741868
- IFT74: IAGP from ClinVar; IAGP from ClinVar PMID:28492532
- IFT81: IAGP from ClinVar; IAGP from ClinVar PMID:25741868
- IGF1R: IAGP from ClinVar; IAGP from ClinVar PMID:25741868
- IGSF10 (immunoglobulin superfamily member 10): IAGP from ClinVar; IAGP from ClinVar PMID:25741868; IAGP from ClinVar PMID:28492532
- INTS1: IAGP from ClinVar; IAGP from ClinVar PMID:25741868
- ITGA2B: IAGP from ClinVar PMID:25741868
- ITGA3: IAGP from ClinVar; IAGP from ClinVar PMID:25741868
- ITGA4: IAGP from ClinVar PMID:25741868; IAGP from ClinVar PMID:28492532
- ITPR1 (inositol 1,4,5-trisphosphate receptor type 1): IAGP from ClinVar; IAGP from ClinVar PMID:25741868; IAGP from ClinVar PMID:26467025
- IVD: IAGP from ClinVar; IAGP from ClinVar PMID:25741868
- JAK3: IAGP from ClinVar; IAGP from ClinVar PMID:25741868; IAGP from ClinVar PMID:28492532
- KANK1: IAGP from ClinVar; IAGP from ClinVar PMID:25741868
- KANK4: IAGP from ClinVar PMID:28492532
- KANSL1: IAGP from ClinVar; IAGP from ClinVar PMID:20301783
- KARS1: IAGP from ClinVar; IAGP from ClinVar PMID:25741868
- KCNAB2: IAGP from ClinVar; IAGP from ClinVar PMID:28492532
- KCND3: IAGP from ClinVar; IAGP from ClinVar PMID:11310586
- KCNJ5: IAGP from ClinVar; IAGP from ClinVar PMID:25741868
- KIF26B: IAGP from ClinVar PMID:25741868
- KIF5C: IAGP from ClinVar; IAGP from ClinVar PMID:25741868
- KIT (KIT proto-oncogene, receptor tyrosine kinase): IAGP from ClinVar; IAGP from ClinVar PMID:25741868
- KMT2B: IAGP from ClinVar; IAGP from ClinVar PMID:25741868
- KRT16: IAGP from ClinVar PMID:28492532
- LAMA1: IAGP from ClinVar; IAGP from ClinVar PMID:25741868
- LAMA5: IAGP from ClinVar; IAGP from ClinVar PMID:25741868
- LAMB2: IAGP from ClinVar; IAGP from ClinVar PMID:20556798; IAGP from ClinVar PMID:25741868
- LAMC1: IAGP from ClinVar; IAGP from ClinVar PMID:25741868
- LBR: IAGP from ClinVar; IAGP from ClinVar PMID:25741868
- LDLR: IAGP from ClinVar; IAGP from ClinVar PMID:25741868
- LEPR: IAGP from ClinVar; IAGP from ClinVar PMID:28492532
- LIAS: IAGP from ClinVar; IAGP from ClinVar PMID:25741868
- LIMK1: IAGP from ClinVar; IAGP from ClinVar PMID:25741868
- LMAN1 (lectin, mannose binding 1): IAGP from ClinVar; IAGP from ClinVar PMID:25741868
- LPIN1: IAGP from ClinVar; IAGP from ClinVar PMID:25741868
- LRBA: IAGP from ClinVar; IAGP from ClinVar PMID:25741868; IAGP from ClinVar PMID:28492532
- LRP10: IAGP from ClinVar; IAGP from ClinVar PMID:25741868
- LRP2: IAGP from ClinVar; IAGP from ClinVar PMID:25741868
- LRP4: IAGP from ClinVar; IAGP from ClinVar PMID:28492532
- LRP5: IAGP from ClinVar PMID:15024691; IAGP from ClinVar PMID:25741868
- LSS: IAGP from ClinVar; IAGP from ClinVar PMID:25741868
- MAGT1: IAGP from ClinVar; IAGP from ClinVar PMID:25741868
- MAP3K1: IAGP from ClinVar; IAGP from ClinVar PMID:25741868; IAGP from ClinVar PMID:28492532
- MAPK8IP3: IAGP from ClinVar; IAGP from ClinVar PMID:25741868
- MARS1: IAGP from ClinVar PMID:25741868
- MAT2A: IAGP from ClinVar PMID:28492532
- MCCC1: IAGP from ClinVar PMID:25741868
- MED23: IAGP from ClinVar; IAGP from ClinVar PMID:25741868
- MESP1: IAGP from ClinVar PMID:25741868
- MFN2: IAGP from ClinVar; IAGP from ClinVar PMID:16043786
- MLH1: IAGP from ClinVar; IAGP from ClinVar PMID:25741868
- MPV17: IAGP from ClinVar; IAGP from ClinVar PMID:16199547
- MPZL2: IAGP from ClinVar; IAGP from ClinVar PMID:25741868
- MRPL3: IAGP from ClinVar; IAGP from ClinVar PMID:25741868
- MSH2: IAGP from ClinVar; IAGP from ClinVar PMID:15849733
- MSH6: IAGP from ClinVar PMID:25741868
- MTR: IAGP from ClinVar; IAGP from ClinVar PMID:28492532
- MTRR: IAGP from ClinVar; IAGP from ClinVar PMID:25741868
- MUC16: IAGP from ClinVar; IAGP from ClinVar PMID:25741868
- MVD: IAGP from ClinVar PMID:25741868
- MYH11: IAGP from ClinVar; IAGP from ClinVar PMID:25741868
- MYH7B: IAGP from ClinVar; IAGP from ClinVar PMID:28492532
- MYH9: IAGP from ClinVar; IAGP from ClinVar PMID:25741868
- MYLK: IAGP from ClinVar; IAGP from ClinVar PMID:25741868
- MYLK3 (myosin light chain kinase 3): IAGP from ClinVar PMID:28492532
- MYOZ2: IAGP from ClinVar PMID:25741868
- MYSM1: IAGP from ClinVar; IAGP from ClinVar PMID:28492532
- NAGPA: IAGP from ClinVar; IAGP from ClinVar PMID:25741868
- NBEA (neurobeachin): IAGP from ClinVar; IAGP from ClinVar PMID:25741868
- NCOR1: IAGP from ClinVar; IAGP from ClinVar PMID:25741868
- NDRG1: IAGP from ClinVar; IAGP from ClinVar PMID:25741868
- NDUFV1: IAGP from ClinVar; IAGP from ClinVar PMID:28492532
- NDUFV3: IAGP from ClinVar; IAGP from ClinVar PMID:24033266
- NEB (nebulin): IAGP from ClinVar; IAGP from ClinVar PMID:25741868
- NEK1: IAGP from ClinVar PMID:28492532
- NF1: IAGP from ClinVar; IAGP from ClinVar PMID:10607834
- NFATC1: IAGP from ClinVar; IAGP from ClinVar PMID:25741868
- NFKB2: IAGP from ClinVar PMID:24033266
- NIPBL: IAGP from ClinVar; IAGP from ClinVar PMID:25741868
- NLRP1: IAGP from ClinVar; IAGP from ClinVar PMID:25741868
- NOP10: IAGP from ClinVar PMID:25741868
- NOTCH1: IAGP from ClinVar; IAGP from ClinVar PMID:15472075
- NPAT: IAGP from ClinVar; IAGP from ClinVar PMID:28492532
- NPRL3 (NPR3 like, GATOR1 complex subunit): IAGP from ClinVar; IAGP from ClinVar PMID:25741868
- NSMF: IAGP from ClinVar; IAGP from ClinVar PMID:25741868
- NSUN2: IAGP from ClinVar; IAGP from ClinVar PMID:17576681
- NT5C2: IAGP from ClinVar; IAGP from ClinVar PMID:28492532
- NT5C3A: IAGP from ClinVar; IAGP from ClinVar PMID:25741868
- NTHL1: IAGP from ClinVar PMID:25741868
- NUBPL (NUBP iron-sulfur cluster assembly factor, mitochondrial): IAGP from ClinVar PMID:28492532
- NUP155: IAGP from ClinVar; IAGP from ClinVar PMID:25741868
- OFD1: IAGP from ClinVar; IAGP from ClinVar PMID:25741868
- OPA1: IAGP from ClinVar; IAGP from ClinVar PMID:11440988
- OSBPL2: IAGP from ClinVar; IAGP from ClinVar PMID:24033266
- OTOF: IAGP from ClinVar PMID:24033266
- P2RX2 (purinergic receptor P2X 2): IAGP from ClinVar; IAGP from ClinVar PMID:24033266
- PACS1 (phosphofurin acidic cluster sorting protein 1): IAGP from ClinVar; IAGP from ClinVar PMID:25741868
- PACS2: IAGP from ClinVar; IAGP from ClinVar PMID:25741868
- PALB2: IAGP from ClinVar PMID:17200668
- PARK7: IAGP from ClinVar; IAGP from ClinVar PMID:25741868
- PCBD1: IAGP from ClinVar PMID:28492532
- PCCA: IAGP from ClinVar; IAGP from ClinVar PMID:15464417
- PCCB: IAGP from ClinVar; IAGP from ClinVar PMID:25741868
- PDGFRA: IAGP from ClinVar PMID:17576681
- PDGFRB: IAGP from ClinVar; IAGP from ClinVar PMID:28492532
- PEX1: IAGP from ClinVar; IAGP from ClinVar PMID:25741868
- PEX5: IAGP from ClinVar PMID:25741868
- PEX6 (peroxisomal biogenesis factor 6): IAGP from ClinVar; IAGP from ClinVar PMID:25741868
- PHGDH: IAGP from ClinVar PMID:25741868; IAGP from ClinVar PMID:28492532
- PHKG2: IAGP from ClinVar PMID:28492532
- PIGA (phosphatidylinositol glycan anchor biosynthesis class A): IAGP from ClinVar PMID:10087994
- PIGN: IAGP from ClinVar; IAGP from ClinVar PMID:25741868
- PKHD1: IAGP from ClinVar PMID:25741868
- PKP2: IAGP from ClinVar; IAGP from ClinVar PMID:20031617
- PLA2G4A (phospholipase A2 group IVA): IAGP from ClinVar; IAGP from ClinVar PMID:25741868
- PLCD1: IAGP from ClinVar; IAGP from ClinVar PMID:25741868
- PLEKHM2: IAGP from ClinVar PMID:28492532
- PLG: IAGP from ClinVar; IAGP from ClinVar PMID:25741868
- PLTP: IAGP from ClinVar; IAGP from ClinVar PMID:17576681
- PMS2: IAGP from ClinVar; IAGP from ClinVar PMID:28492532
- PNKP: IAGP from ClinVar; IAGP from ClinVar PMID:20118933
- POLD1: IAGP from ClinVar PMID:25741868
- POLE: IAGP from ClinVar; IAGP from ClinVar PMID:20951805; IAGP from ClinVar PMID:23230001; 1 more
- POMT1: IAGP from ClinVar; IAGP from ClinVar PMID:18414213
- POR: IAGP from ClinVar; IAGP from ClinVar PMID:28492532
- POT1: IAGP from ClinVar PMID:16199547; IAGP from ClinVar PMID:25741868
- PPIB: IAGP from ClinVar PMID:25741868
- PREPL: IAGP from ClinVar; IAGP from ClinVar PMID:25741868
- PRKG1: IAGP from ClinVar; IAGP from ClinVar PMID:25741868
- PRKN (parkin RBR E3 ubiquitin protein ligase): IAGP from ClinVar PMID:25741868
- PRKRA: IAGP from ClinVar; IAGP from ClinVar PMID:25741868
- PTPRC: IAGP from ClinVar; IAGP from ClinVar PMID:25741868
- PTPRO: IAGP from ClinVar; IAGP from ClinVar PMID:25741868
- PTPRS (protein tyrosine phosphatase receptor type S): IAGP from ClinVar; IAGP from ClinVar PMID:25741868
- PTS: IAGP from ClinVar; IAGP from ClinVar PMID:28492532
- PYCR1: IAGP from ClinVar PMID:19576563
- PYGM: IAGP from ClinVar PMID:25741868
- RAB3GAP1: IAGP from ClinVar PMID:25741868
- RAD50: IAGP from ClinVar; IAGP from ClinVar PMID:28492532
- RASGRP2: IAGP from ClinVar; IAGP from ClinVar PMID:19064721
- RBPJ: IAGP from ClinVar; IAGP from ClinVar PMID:25741868
- RECQL4: IAGP from ClinVar PMID:28492532
- REN: IAGP from ClinVar PMID:25741868
- RETREG1: IAGP from ClinVar PMID:25741868
- RGS6: IAGP from ClinVar PMID:25741868
- RNASEH1: IAGP from ClinVar PMID:25741868
- RNASEH2B: IAGP from ClinVar; IAGP from ClinVar PMID:25741868
- RNASEH2C: IAGP from ClinVar; IAGP from ClinVar PMID:25500883
- ROBO1: IAGP from ClinVar; IAGP from ClinVar PMID:28492532
- RPA1: IAGP from ClinVar; IAGP from ClinVar PMID:25741868
- RPL26: IAGP from ClinVar; IAGP from ClinVar PMID:25741868
- RSPH4A: IAGP from ClinVar PMID:25741868
- RUBCN: IAGP from ClinVar; IAGP from ClinVar PMID:25741868
- RUNX1: IAGP from ClinVar PMID:25741868
- RUNX2: IAGP from ClinVar; IAGP from ClinVar PMID:25741868
- RYR2: IAGP from ClinVar; IAGP from ClinVar PMID:24033266
- SALL1: IAGP from ClinVar PMID:25741868
